Organism: Mus musculus
Source: Gene Ontology annotations
Aspect: biological process
Evidence codes: IDA direct assay; IEA electronic annotation; IMP mutant phenotype; ISO sequence orthology

Genes annotated directly (5):
- Ap3b1 (adaptor-related protein complex 3, beta 1 subunit): involved in, IMP (occurs in dendritic cell) PMID:22560444
- Cebpb (CCAAT/enhancer binding protein beta): involved in, IMP PMID:17911624
- Hmgb1 (high mobility group box 1): involved in, IEA; ISO
- Il12a (interleukin 12a): acts upstream of or within, IDA PMID:22851706
- Tcirg1 (T cell, immune regulator 1, ATPase, H+ transporting, lysosomal V0 protein A3): acts upstream of or within, IMP PMID:15284856

GO term: T-helper 1 cell activation
The change in morphology and behavior of a T-helper 1 cell resulting from exposure to a mitogen, cytokine, chemokine, cellular ligand, or an antigen for which it is specific.
Identifier: GO:0035711
Synonyms: Th1 cell activation
Parent terms: is a CD4-positive, alpha-beta T cell activation
